Organism: Homo sapiens
Source: Gene Ontology annotations
Aspect: biological process
Evidence codes: IBA biological aspect of ancestor

Genes annotated directly (1):
- SMIM1 (small integral membrane protein 1 (Vel blood group)): involved in, IBA

GO term: nucleate erythrocyte development
The process aimed at the progression of a nucleate erythrocyte over time, from initial commitment of the cell to a specific fate, to the fully functional differentiated cell.
Identifier: GO:0048823
Synonyms: nucleate RBC development; nucleate red blood cell development
Parent terms: is a erythrocyte development; part of nucleate erythrocyte differentiation
